T67-Small-Intestine Female 1W
Rattus norvegicus, Enrichr library MoTrPAC 2023

Set type: genes responding to endurance training in rat tissues
Resource: https://motrpac-data.org/

Up-regulated or higher (51):
AABR07016428.1, AABR07018244.2, AABR07018323.1, AABR07062154.1, AABR07065651.8, Abcb4, Anxa13, Apoa1, Apob, Atg9b, Avpi1, Bcas1, Bcl2l15, Ciart, Cldn23, Cmah, Cndp1, Cst6, Cxcl11, Dcst1, Dnajb3, Enpp7, Fam151a, Gcg, Gjb3,
LOC100912564, Mab21l4, Map3k7, Mapk13, Mlkl, Nek6, Nts, Osr2, Pck1, Plb1, Reg4, Rundc3b, Scin, Slc25a28, Slc25a29, Slc39a8, Slc51b, Slc5a1, Smpd2, Tcim, Tldc2, Tmem117, Tmigd1, Trpm6, Vps37a,
Zfand6

Down-regulated or lower (52):
- AABR07034739.2
- AABR07050399.2
- AABR07051592.2
- AABR07051716.2
- AABR07051731.1
- AABR07060788.1
- AABR07060872.1
- AABR07060963.2
- AABR07061001.1
- AABR07061022.1
- AABR07064503.1
- AABR07065789.3
- Abcb11 (ATP binding cassette subfamily B member 11)
- Ablim3 (actin binding LIM protein family, member 3)
- Atp1b3 (ATPase Na+/K+ transporting subunit beta 3)
- Ccdc57 (coiled-coil domain containing 57)
- Cd93 (CD93 molecule)
- Dpep2 (dipeptidase 2)
- Elovl5 (ELOVL fatty acid elongase 5)
- Fbln5 (fibulin 5)
- Galns (galactosamine (N-acetyl)-6-sulfatase)
- Gcsam (germinal center-associated, signaling and motility)
- Gsta1 (glutathione S-transferase alpha 1)
- Hspa4l (heat shock protein family A (Hsp70) member 4 like)
- Icam2 (intercellular adhesion molecule 2)
- IGHM
- Igkvl11 (immunoglobulin kappa variable like 11)
- Igsf10 (immunoglobulin superfamily, member 10)
- Il1a (interleukin 1 alpha)
- Jchain (joining chain of multimeric IgA and IgM)
- Lgi2 (leucine-rich repeat LGI family, member 2)
- Lrch1 (leucine rich repeats and calponin homology domain containing 1)
- Maml2 (mastermind-like transcriptional coactivator 2)
- Mff (mitochondrial fission factor)
- Mmp14 (matrix metallopeptidase 14)
- Mzb1 (marginal zone B and B1 cell-specific protein)
- Notch2 (notch receptor 2)
- Pf4 (platelet factor 4)
- Pou2af1 (POU class 2 homeobox associating factor 1)
- Prnp (prion protein)
- Rps15al4 (ribosomal protein S15A-like 4)
- Serpinf1 (serpin family F member 1)
- Slc15a3 (solute carrier family 15 member 3)
- Slc2a8 (solute carrier family 2 member 8)
- Slc66a3 (solute carrier family 66 member 3)
- Slc8b1 (solute carrier family 8 member B1)
- Tacr1 (tachykinin receptor 1)
- Thbd (thrombomodulin)
- Tmem164 (transmembrane protein 164)
- Tnfrsf17 (TNF receptor superfamily member 17)
- Tp53inp1 (tumor protein p53 inducible nuclear protein 1)
- Tril (TLR4 interactor with leucine-rich repeats)
